# OAW-28

Organism: Homo sapiens
Source: Harmonizome dataset GDSC Cell Line Gene Expression Profiles
Set type: cell line
Association: gene-cell line associations by differential expression of gene across cell lines
Measurement: gene expression by microarray

High expression (219):
STRAP SLC14A2 PAFAH1B1 CRK POFUT1 PLAGL2 CDH18 TPX2 CARMIL1 YWHAE AVPR2 STXBP6 DERA OAZ2 MSH2 OSBP2 EGFL6 LGR5 BPNT2 ZNF41 CDH6 GPD2 MEOX1 LMO3 EPS8
PENK MECOM SS18 KPNA4 SNRPB CYTH3 B3GNT2 ACADL BRAF CCDC6 CA8 PSMC1 SLC8A1 GPC4 PTGES3 CLDN6 PSME4 PTGS1 SOX17 HS6ST1 TNNC1 SELENOT LEFTY1 UCHL5 TWSG1
WDR77 EMX2 GOLGA7 PSMB7 THADA CAPN7 TNP2 FBLN5 FRS2 ASXL1 CTPS2 BCAT1 DNAJA1 PDGFB CDC73 ERGIC2 MRPL3 ACTL7A DNM1L POLR3E CLDN10 CDK16 EIF4G1 ITGB6 MALT1
DYRK2 NGDN IPO8 CTSV GDPD5 TM9SF4 RNF170 TEX12 ANP32CP PPP1R8 PSMC3 VDAC3 NUP153 RNF115 MAGEF1 TFG PUM1 SMAD6 SENP2 CYP1A2 PSMD5 ZNF423 EED MARCHF7 TMPO
MAPKAP1 MCCC1 LDHB ACP1 MRPS15 HACD3 PSMD11 LAMB4 KIF23 ATP6V0A2 CLDN16 GARNL3 CAND1 ABCD4 SPON1 ETNK1 LEMD3 RNF122 MCM4 NTNG1 CPSF6 FGF18 PABPC4 PRKCI MED21
GOLT1B MELK PCDH7 POLB GINS4 MLF1 ADGRL2 VTCN1 MPHOSPH10 TRAPPC3 ZWILCH SNRPF PDCD10 NCAPG2 AMD1 NDC1 CCT7 UNC93A TMF1 CD34 RASSF9 TM7SF2 PIAS2 ODF2 NMD3
ZBTB7B PELI2 DKK2 PRDM11 LMAN1 LAMA2 ITGB8 NXF2 CEP43 DRG1 CCDC51 GUCY2F CCT2 CLCA3P PCNP ODAD2 ADAMTS13 TMSB4Y CLC RAB21 TEX261 STRN ATAD2 MYNN IDO1
NAT2 WFDC2 INCENP MYL1 PAFAH1B2 PSMB2 APOO E2F1 ERI3 NUDT21 DCTN5 CCIN EPB41L4A PTPRG YAP1 DEPDC1 SURF2 CNPY2 KCNQ4 FNTA SLC20A2 MOB1A PARL PRMT5 HOXA9
TCN2 ACTR1A PNLIPRP1 KAT6A PALB2 LPAR3 CDK5RAP1 ZW10 RCL1 RAPGEF3 ALPL RC3H2 SFMBT1 TSPAN1 AQP5 ITCH RAI2 MRPL15 SMC4

Low expression (215):
PIN4, DAPP1, PRMT2, HSD17B4, RABGEF1, TNFAIP8, ARHGEF18, CYP27B1, VPS33B, USP22, PHF21A, GDI1, HRH1, TBC1D2B, XIAP, MVP, LEPROTL1, RAD17, PSPH, RBMX2, DIP2A, NOTCH4, TMEM11, DMXL1, ENTPD4,
NFIC, ZFYVE26, TIPRL, AKAP10, DUSP8, XPA, TICAM1, CSTF1, SFI1, AP1S1, TLE5, MAP2K4, HMBOX1, SIRT3, KMO, RRP8, MAN2C1, MBD5, IRAK1, INTS6, NRP2, KDM6B, SEC11A, PCF11, CARS1,
MRPL44, GTF2H1, TMEM41B, TP53, SLC16A6, GAS7, TFEB, CLPP, PPP1R12B, CDC42SE2, BTN3A2, GTF2E2, HAS1, PLEKHJ1, TBCA, PTPN1, UCN, METTL8, AMH, ACADVL, BICRAL, ZNF276, LARS1, MNT, TAF1,
POLR1B, SCAMP1, PSME3IP1, LRRC41, MST1L, MTMR6, ATP5F1D, SIPA1, HYPK, ZBTB35, EEF2, PAQR3, NDRG3, TSG101, MTMR9, ASB1, MPG, DIDO1, TTLL3, AHI1, G3BP2, MTHFD2L, ASIC1, SCAPER, TMBIM4,
RUFY3, UPF2, SNPH, CDC42EP2, SRPK2, BBS7, CRAT, TRAPPC12, GRIK2, SECISBP2, IKBKG, DHRS7B, NDUFS4, CHMP7, R3HDM2, ARHGDIA, MICAL1, FKSG49, VAMP2, DSCAM, BAZ1B, GNG3, PCNX2, LYL1, DPY19L1P1,
CRTC3, DYRK3, MRPL23, TSPYL2, RNF19A, RBBP8, EPC1, SLC35E1, WBP2, COX10, VPS33A, ABHD2, CASP9, PFKP, PPP1R3D, BTBD1, RPL36, PDE8A, PPP1R10, PTPN9, RPL23AP7, RSPH14, CSPG4, NUDT13, ZKSCAN1,
ZNF184, DIP, IDS, RNF125, RABGAP1L, DMTF1, PPM1F, NR2E3, IFNAR2, KYAT1, MSRB2, NUDT18, PSG6, KAT2A, OGFRL1, VPS13B, EMD, RBPMS, DNAJB14, AAK1, SYNPO, PIK3R1, ENOSF1, DNAJC12, MSH3,
DDX3Y, SCAMP5, TAF9B, FGF5, STRADA, NECAP1, FKBP11, ZZEF1, DERL2, GRK4, ZNF652, DHPS, IGLJ3, CLN8, USP6, NEDD4, SCAMP2, TRIM14, DDX6, MIS12, ELOVL6, BTBD2, TIAM2, MED13, STAM,
PGF, SLC67A1, SETDB1, CLASP1, FRMD1, MAN2A2, ARID5A, FSCN2, RPS13, RPS17, FRYL, UFM1, MBD4, COX5A, EMC6
